Gene list: ranbpm
Species: Homo sapiens
Database: Harmonizome dataset GeneRIF Biological Term Annotations
Set type: biological term
Association: gene-biological term associations from literature-supported statements describing functions of genes
Measurement: association by literature curation

Genes (23):
- ADAP1 (ArfGAP with dual PH domains 1)
- AR (androgen receptor)
- ARMC8 (armadillo repeat containing 8)
- AXL (AXL receptor tyrosine kinase)
- CACNA1G (calcium voltage-gated channel subunit alpha1 G)
- CDK11A (cyclin dependent kinase 11A)
- CLEC7A (C-type lectin domain containing 7A)
- ENTPD1 (ectonucleoside triphosphate diphosphohydrolase 1)
- HIPK2 (homeodomain interacting protein kinase 2)
- ITGAL (integrin subunit alpha L)
- L1CAM (L1 cell adhesion molecule)
- LTB4R2 (leukotriene B4 receptor 2)
- MAEA (macrophage erythroblast attacher, E3 ubiquitin ligase)
- MKLN1 (muskelin 1)
- NGFR (nerve growth factor receptor)
- RAF1 (Raf-1 proto-oncogene, serine/threonine kinase)
- RAN (RAN, member RAS oncogene family)
- RANBP9 (RAN binding protein 9)
- RMND5A (required for meiotic nuclear division 5 homolog A)
- TP73 (tumor protein p73)
- TRAF6 (TNF receptor associated factor 6)
- TYRO3 (TYRO3 protein tyrosine kinase)
- YPEL5 (yippee like 5)
